NCI-H3122
Homo sapiens, Enrichr library DepMap WG CRISPR Screens Broad CellLines 2019

Set type: genes whose CRISPR knockout reduces the fitness of a cancer cell line
Resource: https://depmap.org/

Genes (375):
FASN WBP1L RER1 WDR48 TOX4 TRIM46 MED24 C1orf159 CAPN11 FLRT1 OR8K3 PCNP RFWD3 UTP6 ANKRD54 TUBB4A ESPN CLK2 C1orf56 USE1 KRT18 MIMS1 RPIA KRT17 PPP6R3
LAMTOR1 H1-4 SPTSSA COX19 POLQ CAND1 PRODH RANBP1 KRT6A LIAS SLC38A2 TIPE2 COCH TRIR FPGS MMACHC NKX2-5 ABT1 KCTD2 SFTA3 NSMCE4A CST6 C1QTNF1 TMBIM4 COP1
CRAMP1 CDR2L NODAL GLS DDX28 NAMPT CFL2 RPL26L1 LTBP3 ACTR5 NDUFS8 DPF2 PTDSS1 BSCL2 H3-3B MTHFD1 MRPS30 TEX14 DNAJA1 COX10 MCRS1 TBC1D22B BRMS1 TFAP4 SRRD
STRA13 SGPP1 ZNF629 KRTAP9-4 MED25 TRNP1 MYO1D KCNH3 ADSS2 WAPL DDI2 CSH2 SMIM5 FAM177A1 AP1G2 CCIN ZNF688 VCPIP1 PDK2 RBIS TMEM201 COQ5 OGDH NPAS4 KDSR
WDR59 DDN SLBP SIAH1 BNIPL ASF1B CCDC6 BORCS8 RBM18 ATP5PB LIMD2 VPS4B GTF2F1 CDK2AP2 CDK13 LCE3A EXOC3L1 ODR4 TRIM65 ENSA FOXA1 GON4L GTF2I FOXL2 KMT2D
SDF2L1 ARID2 HAPLN2 PYGM SLC2A1 CYB5B ADAT3 RBM5 PHKG1 PCDHA4 HSPA1B UBE2O SPATS1 RNASEH2A BTBD17 TNFRSF12A KPNA2 OR2A1 DDX19B XRCC1 BRAP TAF6L FAM162B FLII EML4
GAS2L2 PCDHA13 DDX39B SLC22A9 TESK1 ACLY SH3PXD2A BET1 BRAT1 PLEKHN1 KCNG1 CIRSR ATP6V0D1 ZNF335 SLC4A7 RRAGA MRPL46 B3GNT1 TIPRL MTFP1 CENPP UPF3A P2RX4 BPTF SLC39A10
COMT CDK4 CCDC137 CLCC1 LIG3 KPNA6 MAPKAP1 ZFYVE21 NDUFV1 GPR179 XPOT ARF1 NGLY1 LY6K SLC16A3 MYEOV TOMM70 HNRNPUL2 FADD SLC25A48 NFKBIA SREBF1 CLEC14A MIF4GD STRN3
KCNJ9 IPPK HSD3B7 BRMS1L CCDC78 AMBRA1 ANGPTL6 STX4 REXO2 CD2BP2 PPCDC FAM219A MINDY1 OGFOD1 DPPA3 NT5C MT2A EPC1 GART CSDE1 ACACA ITGA9 SLC7A1 THEM5 TMEM208
RHEB UXS1 OR4D2 SPDYE1 UCN XYLT2 ZZZ3 ZDHHC19 SEMA6B HAX1 RREB1 CDH5 CEP152 IGFBP7 MBTD1 DPY30 TUFM UBE2K CMIP CDC25C ZC3H10 STXBP3 FH RGS14 LTB4R
PTMA TOR1B RALGAPA1 PDE12 FIS1 NUP37 LARP4 OSBP MRPL58 SUCO C19orf25 ZBTB7A DTD2 ARHGAP9 MIDN CEP68 SCPEP1 COA5 PACS1 ZNF511 HOXB9 SP2 SETX DNAJB12 MRPL22
PIP5K1A NPC1L1 CLPS ZNF506 RAB18 PFAS CBFB EFHC1 LCN10 MRPL47 QRICH1 BAK1 UMPS MRPL23 CFAP97D1 PDE1C RAB10 EAPP ZC3H11A UQCR10 SLC3A2 AGAP2 PCNX3 SMARCA4 DHX29
POLR1G TNRC18 MT1HL1 TBC1D3F CMTM5 CYB5R4 PAICS BRPF1 CWC25 LST1 MTR BRD8 UAP1 CLEC18B SLC16A5 CDC42SE1 MTMR4 BRIP1 GCSH COMP EIPR1 MGAT1 GALK1 C1orf74 SNRPB2
MAP3K11 TAF1A RFK EPC2 CCDC88B COX4I1 MRPS2 SLC25A1 CHD8 C17orf58 RBM4 TYMS MPO POGLUT1 ATG2A RHOF NUDT22 DDA1 CASC3 PDSS1 ITGAV ADAR PLEKHM1 NEUROG3 GFPT1
IRS2 UNK RFX5 PMM2 NFATC2IP FBXW11 MAEA RBM33 BCL9L CCL19 LINC02875 AHR AAAS RFC1 ATIC LEMD2 CHKA ZBTB12 LARP1 MED31 YPEL1 KMT5A H2BC21 SDHAF1 DPH1
